Organism: Homo sapiens
Source: miEAA, NPInter mature

microRNAs (31):
hsa-miR-124-3p hsa-miR-15a-3p hsa-miR-15b-3p hsa-miR-16-1-3p hsa-miR-195-3p hsa-miR-2054 hsa-miR-298 hsa-miR-302b-3p hsa-miR-3133 hsa-miR-335-3p hsa-miR-362-3p hsa-miR-374b-3p hsa-miR-376a-3p hsa-miR-376a-5p hsa-miR-376b-3p hsa-miR-376c-3p hsa-miR-424-3p hsa-miR-425-3p hsa-miR-4255 hsa-miR-433-3p hsa-miR-466 hsa-miR-488-3p hsa-miR-497-3p hsa-miR-500b-5p hsa-miR-501-3p
hsa-miR-514a-3p hsa-miR-514b-3p hsa-miR-595 hsa-miR-628-3p hsa-miR-664a-3p hsa-miR-708-3p

microRNA set: PEX12
